# ZNF677 (zinc finger protein 677)

Organism: Homo sapiens
Source: TFLink, small- and large-scale evidence

Targets (141):
TMEM44, PIK3R4, RAB11FIP5, KCTD15, IBTK, DRAP1, EMG1, TMEM41A, QNG1, ATP7B, DDHD1, PIAS4, RESF1, TMPO, PAICS, BAZ2A, CEBPA, LRBA, CCT3, IBA57, POLR1A, AGPAT2, RGS12, NSFL1C, IL17RD,
TBC1D12, NAIF1, ZNF276, IGFL2, NT5DC3, ADGRL1, ZNF343, SHCBP1, TBC1D16, ARID1B, TM2D1, GARS1, CLNS1A, SLC25A25, TARS1, CCSER2, METTL21A, HMGN2, TRIM67, SAC3D1, TRIM7, MED12L, SLC39A14, HSD17B12, MMEL1,
DCAF4, HMHB1, CEP350, CEP55, TNFRSF17, C2orf92, INTS10, STARD10, ZNF514, KCNG2, SPATS2, VPS9D1, OPN5, UQCC1, NOTUM, ADRB1, FANCL, SETD7, RHOF, C11orf68, RBM6, SH2D4A, SHC3, GGA2, PPP1R15A,
NUDT3, PEF1, FIGNL1, USP8, MGRN1, KMT2C, ZP2, CENPU, FBXO9, LRIG3, N4BP3, AFDN, RFWD3, SP3, RUFY1, SMARCD2, CFAP61, PXK, DYNC1LI2, MINAR2, NAPEPLD, WIPF2, EFCAB7, BARX1, CRELD2,
TAOK3, TBXA2R, RBM17, TACC2, ZMYND11, MCRIP2, DAP, SALL3, PIM3, ZKSCAN2, ALG12, RAB22A, TESC, ADGRG4, MTRR, ANKRD52, CC2D2A, SEM1, TBCK, ABHD12, MATN2, AP2A2, CSNK1G2, MLLT6, VPS4A,
PPAT, PLK1, EFCAB5, INO80E, PHB2, GOLGA5, ZNF362, ZNF394, ITPRIPL2, PER3, SCN9A, COMMD9, BPGM, DIXDC1, SLC25A45, WTIP
